Organism: Homo sapiens
Source: Enrichr library Rare Diseases AutoRIF ARCHS4 Predictions
Set type: genes associated with a disease
Resource: https://amp.pharm.mssm.edu/geneshot/

Genes (200):
ADAM8, ADCY7, ADGRE2, ADGRE5, ADORA2A, AKNA, ALOX5, AMPD3, ANXA11, AOAH, AP5B1, APOBR, ARAP1, ARHGAP27, ARHGAP30, ARHGAP4, ARHGAP45, ARHGEF1, ARHGEF2, ARRB2, BCL3, C1QC, C5AR1, CCDC88B, CCR1,
CCR5, CD4, CD40, CD53, CD68, CEBPB, CH507-9B2.1, CORO1A, CORO7, CRTC2, CSF1R, CSF2RB, CSK, CTSH, CTSS, CTSZ, CYBA, CYTH1, CYTH4, DENND4B, DHX58, DNM2, DOCK2, DOK3, EFHD2,
EHBP1L1, EHD1, ELF4, ELL, EMILIN2, EML3, FBRS, FCGR2B, FCGRT, FGR, FMNL1, GAK, GBP2, GMIP, GNAI2, GPR132, GPSM3, GRAMD1A, GRK2, GRN, HCK, HCLS1, HELZ2, HLA-A, HLA-B,
HLA-DRB1, HLA-E, IFI30, IFNGR2, IL10RA, IL17RA, IL4R, IRF1, IRF5, IRF9, ITGAX, KCNQ1, KLF13, LAPTM5, LCP1, LCP2, LGALS9, LILRB1, LILRB2, LILRB3, LILRB4, LITAF, LRCH4, LRRC25, LSP1,
LYN, MAN2B1, MAPKAPK2, MGAT1, MLLT6, MOB3A, MX2, MYO1F, MYO1G, MYO9B, NADK, NBEAL2, NCF1, NCF1B, NCF1C, NCF2, NCKAP1L, NFKB2, NFKBIE, NINJ1, NLRC5, NOD2, OGFR, OSCAR, PARP10,
PFKFB3, PIK3AP1, PIK3CD, PIK3R5, PILRA, PIM3, PLCB2, PLEKHM2, PLEKHO1, PLEKHO2, PPM1M, PPP1R18, PRKCD, PSAP, PSD4, PTAFR, PTK2B, PTPN6, RAB35, RAPGEF1, RASSF5, RELB, RELT, RHOG, RIN3,
RNF19B, RPS6KA1, RUNX3, SBNO2, SECTM1, SH3BP1, SIGLEC1, SIGLEC9, SIPA1, SIRPA, SLC15A3, SLC43A2, SMAP2, SPI1, SQOR, STAT5A, STAT6, STK40, STX11, STXBP2, SUN2, TAP1, TCIRG1, TEP1, TFEB,
TGFB1, THEMIS2, TICAM1, TLR2, TLR8, TMC6, TMEM127, TNFAIP2, TNFRSF14, TNFRSF1B, TNIP1, TOM1, TRAF1, TRAPPC14, TRIM25, TYK2, TYMP, TYROBP, UNC93B1, USF2, VASP, VAV1, WAS, WIPF1, ZC3H12A

Gene set: Autoimmune Inner Ear disease
